Hypokalemic Tubulopathy and Deafness
Homo sapiens, Rat Genome Database disease ontology annotations

This disease is an autosomal recessive disorder characterized by hypokalemic tubulopathy with renal salt wasting, disturbed acid-base homeostasis, and sensorineural deafness.

Identifier: DOID:9003275
Synonyms: HKTD
Parent terms: is a Familial Hypokalemia; is a Deafness
Evidence codes: IAGP association of genotype and phenotype

Genes annotated directly (1):
- KCNJ16 (potassium inwardly rectifying channel subfamily J member 16): IAGP from ClinVar; IAGP from OMIM; IAGP from ClinVar PMID:25741868
